Organism: Homo sapiens
Source: Enrichr
Each entry lists subunits of a protein complex or assembly.

TFIIH transcription factor complex (ERCC2, ERCC3, GTF2H1, CDK7, CCNH, GTF2H2) (human): CDK7, ERCC2, CCNH, ERCC3, GTF2H1, GTF2H2B
TFIIH transcription factor core complex (human): ERCC3, GTF2H1, GTF2H3, GTF2H4, GTF2H2B
TFIIIC containing complex (human): GTF3C2, GTF3C3, GTF3C4, GTF3C5, GTF3C1
TFIIIC containing-TOP1-SUB1 complex (human): GTF3C2, GTF3C3, GTF3C4, GTF3C5, SUB1, TOP1, GTF3C1
TGF-beta receptor I-Axin-SMAD3 complex (human): SMAD3, AXIN1, TGFBR1
TGF-beta receptor II-TGF-beta receptor I-TGF-beta1 complex (human): TGFB1, TGFBR1, TGFBR2
TGF-beta receptor II-TGF-beta receptor I-TGF-beta3 complex (human): TGFB3, TGFBR1, TGFBR2
TGF-beta receptor II-TGF-beta3 complex (human): TGFB3, TGFBR2
TGF-beta receptor-SMAD3 complex (human): SMAD3, TGFBR1, TGFBR2
TGF-beta-receptor type II homodimer complex (human): TGFBR2
TGF-beta-receptor-PAR6 complex (human): PARD6A, TGFBR1, TGFBR2
THO complex (human): THOC2, THOC1, THOC6, THOC5, THOC7
THRB-RXRB complex (human): RXRB, THRB
TIAM1-EFNB1-EPHA2 complex (human): EFNB1, EPHA2, TIAM1
TIAM1-GRIN1 complex (human): TIAM1, GRIN1
TIF1gamma-SMAD2-SMAD3 complex (human): SMAD3, SMAD2, TRIM33
TIM (TIMM17ab, TIMM23, TIMM44) complex, mitochondrial (human): TIMM17B, TIMM23, TIMM17A, TIMM44
TIM (TIMM23, TIMM50) complex, mitochondrial (human): TIMM50, TIMM23
TIM (TIMM9, TIMM10) complex, mitochondrial (human): TIMM9, TIMM10
TIM50a-SMN1 complex (human): TIMM50, SMN1
TIM50a-coilin complex (human): TIMM50, COIL
TIMM17-TIMM23 complex (human): TIMM23, TIMM17A
TIN2 complex (human): ACD, TINF2, TERF2, POT1
TIP49-TIP48-BAF53 complex (human): RUVBL1, ACTL6A, RUVBL2
TIP5-DNMT-HDAC1 complex (human): HDAC1, DNMT3B, BAZ2A, DNMT1
TIP60 histone acetylase complex (human): RUVBL1, TRRAP, KAT5, ACTL6A, RUVBL2
TLE-Histone H3 complex (human): TLE4, TLE3, TLE2, TLE1, H3-3B, H3C10
TLE1 homodimer complex (human): TLE1
TLE1-TLE2 complex (human): TLE2, TLE1
TLE2 homodimer complex (human): TLE2
TNF-alpha/NF-kappa B signaling complex 7 (human): HSP90AA1, HSP90AB1, CDC37, TAB3, TAB2, TAB1, MAP3K7, FKBP5
TNF-alpha/NF-kappa B signaling complex 8 (human): HSP90AA1, HSP90AB1, CDC37, KTN1, FKBP5, IKBKE
TNF-alpha/NF-kappa B signaling complex 9 (human): NFKBIB, HSP90AB1, CHUK, CDC37, FKBP5
TRAF2-MALT1 complex (human): TRAF2, MALT1
TRAF2-TRADD complex (human): TRADD, TRAF2
TRAF2-cIAP1/BIRC2 complex (human): TRAF2, BIRC2
TRAF6 oligomer complex (human): TRAF6
TRAF6-MALT1 complex (human): TRAF6, MALT1
TRAF6-TAK1 complex (human): TRAF6, MAP3K7
TRBP containing complex (DICER, TRBP, AGO2, RPL7A, EIF6, MOV10) (human): MOV10, EIF6, RPL7AP70, DICER1, AGO2, TARBP2

Collection: CORUM
